Set: EIF4EBP1
Species: Homo sapiens
Database: Harmonizome dataset Pathway Commons Protein-Protein Interactions
Description: eukaryotic translation initiation factor 4E binding protein 1. This gene encodes one member of a family of translation repressor proteins. The protein directly interacts with eukaryotic translation initiation factor 4E (eIF4E), which is a limiting component of the multisubunit complex that recruits 40S ribosomal subunits to the 5' end of mRNAs. Interaction of this protein with eIF4E inhibits complex assembly and represses translation. This protein is phosphorylated in response to various signals including UV irradiation and insulin signaling, resulting in its dissociation from eIF4E and activation of mRNA translation. [provided by RefSeq, Jul 2008] (NCBI Entrez Gene Database, 1978)
Link: http://www.ncbi.nlm.nih.gov/gene/1978
Set type: interacting protein
Association: protein-protein associations from low-throughput or high-throughput protein-protein interaction data
Measurement: association by data aggregation

Genes (95):
AGO2 AKT1 ATM BUB1 CCSER2 CDK1 CEP170B CEP192 CHTF8 CNTROB CPAP CSNK1E CSNK2A1 CSNK2A2 DDX3X DYRK2 EEF1A1P5 EID1 EIF3A EIF3C EIF3E EIF3F EIF3H EIF4E EIF4E2
EIF4ENIF1 EIF4G1 EIF4G3 FGFR1OP2 FRYL FUS GEMIN5 GFOD1 GSK3B HDAC6 HSP90AB1 HSPA1B HSPA1L HSPA2 HSPA6 HSPA7 HSPA8 IRAK4 KLHL25 LATS1 LRPAP1 LRRK2 MAP3K8 MAPK1 MAPK14
MAPK3 MAPKAP1 MAPKAPK5 MLST8 MOB4 MTOR MVD NCBP2 NHSL3 OFD1 PABPC4 PARN PPP2CA PPP2R2A PRKCA PRKDC PTPA RABEP1 RABGEF1 RALGAPA1 RALGAPB RHEB RHEBL1 RICTOR RNMT
RORC RPS11 RPS2 RPS6 RPS6KA4 RPS6KA5 RPS6KB1 RPTOR SACK1B SIKE1 SLMAP STK3 STK4 STRIP1 STRN STRN3 STRN4 TAB1 UBAC1 UBC
